GO term: intestinal lipid absorption
Species: Rattus norvegicus
Database: Gene Ontology annotations
Description: A process in which lipids are taken up from the contents of the intestine.
Identifier: GO:0098856
Parent terms: is a intestinal absorption
Child terms with annotated genes: intestinal cholesterol absorption (9)
Aspect: biological process
Evidence codes: IEA electronic annotation; ISO sequence orthology; ISS sequence or structural similarity

Genes annotated directly (2):
- Fabp2 (fatty acid binding protein 2): involved in, IEA; ISO
- Ugcg (UDP-glucose ceramide glucosyltransferase): involved in, ISS; IEA; ISO

Further genes annotated to more specific terms (9):
Lima1, Pnlip, Npc1l1, LOC134486712, Cel, Cd36l1, Ldlr, Npc1, Cd36
